# ZNF256 (zinc finger protein 256)

Organism: Homo sapiens
Source: ChEA3, Enrichr query co-occurrence library
Content: the 300 genes that most often appear with the factor in gene lists submitted for enrichment analysis

Co-occurring genes (299):
EGR1, ZIK1, ZSCAN18, BHLHE40, ZNF134, HOOK2, LRIG1, OSER1, ZNF528, PMAIP1, ZNF551, ZNF329, RGS2, IRS2, SERPINB8, ZNF91, FOS, CXCR4, ZNF426, DUSP5, PXDN, ADM, AURKB, ZNF606, SGK1,
DUSP12, GDF15, BCL11A, ZNF418, NCOA3, ZNF880, SLC2A3, ZNF420, ZNF682, ZNF43, PPP1R15A, TXNIP, MYC, CHEK2, ZNF570, CDKN1A, DDR2, ZFP82, ZNF529, ATF3, JUN, ZNF83, SLC38A1, CXCL10, CITED2,
ID2, FOSB, SMIM29, PTP4A3, CLDN1, ZNF350, ID1, HERC5, MXD1, FEM1C, CYP1B1, ZNF850, DLEC1, PCDHB16, NEURL1, IER3, DDIT4, ZNF829, ZNF415, ZNF470, PKN1, ZNF586, ZNF85, PIGU, KLF4,
SLC7A5, CSRNP1, ZNF416, MELTF, ABCB1, THBS1, BEX4, ZNF610, CXCL8, ZNF544, COLEC11, ZNF776, ZNF845, AUTS2, FGFR1, H2BC21, ZNF14, ZNF667, MLF2, CCN1, FZD9, CCND1, BAMBI, ZNF502, ZNF607,
TNFAIP3, ZNF331, INSIG1, TRIB1, ZNF93, ARRDC4, NRIP1, ZNF419, ZNF649, ZNF461, BTG2, ATP1B1, NR4A2, ARID5B, ZNF345, VSIG2, BIRC3, DLGAP5, ZNF793, PRNP, PROM1, TOP2A, ZNF616, ZNF738, ZNF567,
CPA4, SOCS2, ZNF304, HMOX1, VCAN, ZNF772, VLDLR, SGK3, RHOB, ZNF788P, ZNF549, ZFP28, DPYSL2, PHLDA1, DDIT3, KLF6, ZNF211, ZNF493, ZNF681, TUFT1, HHAT, ID3, CRIP2, DHX15, SORL1,
BASP1, ZNF571, GCA, MAFB, HOOK1, HOXA5, FADS1, ZNF121, ZNF568, ZNF136, CREBRF, ZNF135, ITM2C, KIT, TSC22D3, MAP1B, CYP2J2, ZNF417, ZNF844, CHD6, NFE2L3, POLR2D, IFI6, CCN2, POPDC1,
E2F7, ARRDC3, PLK2, CEMIP2, KLF9, ZNF585A, ZNF141, SIK1, POLR1B, CCND2, SSBP2, DEPDC1B, SPIN4, BEX2, CKB, EPSTI1, ZNF766, ZNF441, CAMK2N1, FDFT1, ZNF227, ZNF569, IFI44L, ZFP30, ZNF260,
ZFP14, ZBTB16, SCML2, ZNF300, UGCG, ERRFI1, DMKN, IFITM1, DUSP6, ZNF701, ZNF530, ZNF677, CENPF, PLPPR3, RND3, ARNT2, RRM2, RETREG1, ZNF542P, ZNF773, JUNB, ANKRD50, GNPDA1, FOXC1, ADAMTS1,
IFIT3, ZNF480, NUSAP1, PEG10, GADD45A, SIRT1, CCL2, H1-2, ZNF594, DAPK1, HES6, HBEGF, ZNF165, ZNF404, PDPK1, HMMR, SCIN, NDRG1, ZBTB20, IFIT1, ZNF107, ZNF222, NIBAN1, TUBB2A, NFIL3,
TNFRSF12A, METAP2, ZNF347, SACK1D, PODXL, MKI67, AKAP12, KLF5, ZNF615, BACH2, RORA, MYO5C, CXADR, ABCG1, HSPA1A, ZNF608, ZNF253, ZNF814, ZNF439, GADD45B, NOCT, PHGDH, TGFBR3, MT2A, SIPA1L2,
FOXN3, ZNF559, LRP8, ASNS, GC, TPM1, TIMP3, H2AC6, SOX4, ENPP5, ADRB2, ZNF583, ZNF302, SPRY2, CDC7, NUAK1, BTG1, MRPS7, BIRC5, JMY, S100P, ZNF626, SLC7A11, LGALS13
